Set: 20208059-SuppTable2
Species: Homo sapiens
Database: Harmonizome dataset GeneSigDB Published Gene Signatures
Study: PMID:20208059
Link: http://genesigdb.org/genesigdb/signaturedetail.jsp?signatureId=20208059-SuppTable2
Set type: PubMedID
Association: gene-PubMedID associations by PubMedID of publication reporting gene signature
Measurement: association by data aggregation

Genes (283):
PRIM1, KDM1A, GALNT3, SYNGR3, IL13RA2, PPP1R36, TTK, AGBL5, CT45A6, C5orf58, CENPA, MAGEA4, LY6K, FANCD2, MND1, DAZ4, L1TD1, STAG3, GTSF1, RUVBL1, DCAF4L2, RRM2, POLD3, PALM3, HORMAD1,
DBF4, ZFAND4, MAGEA3, TOP1MT, TPTE, NOC4L, KYNU, KIF2C, SLC15A2, DEPDC7, PRKCZ, ATG4B, OIP5, CSNK2A2, TRIP13, NUP210L, KNL1, RUBCN, HOOK1, HDGFL1, KASH5, DNAAF11, MTFR2, CBL, TMEM225B,
SPATA22, PTBP2, DPPA2, ATP6V1E2, MAGEC1, DUSP5, EXOSC9, EP400P1, HELLS, ZWILCH, HSF2BP, PBK, NUP88, PTTG1, CBX2, ESX1, NFXL1, NMU, CFAP43, LZIC, DDX25, ACSM1, CFAP300, RFPL3S, PIWIL1,
PLAAT1, ANKRD7, SOX30, IFT81, JAG2, MBD2, NEK2, CT47A2, TEX101, HSF5, BTNL8, CEP78, HSPA2, RSPH1, DAW1, ROPN1L, ST6GALNAC5, DSCR8, SGO2, GKAP1, ZPBP, SLC25A31, SPAG5, DNAAF6, TCP11,
VPS13A, RFX4, NPHP1, RFWD3, ODF2, TRIM37, KRTDAP, WEE1, DPY19L2, GINS2, TUBA3D, GOLGA2P5, VCY, RNF17, SPO11, MCM2, FIRRM, RHOXF1, HORMAD2, LIN7B, SYTL4, TSGA10, ASZ1, BRD8, DTL,
CTCFL, CYP4F30P, EIF2AK1, SFMBT1, NBPF3, SIX1, ZGRF1, MFHAS1, SSX3, TEX15, NRIP3, SENP1, CDK1, KCNV2, C18orf54, TMSB15A, PIK3R3, TDRD9, PRC1, DYDC1, TACC3, GMNN, OOEP, ERCC6L2-AS1, CDKN3,
PIAS2, COX7B2, NXF2B, TPGS2, TSPY6P, ZMYND12, SSX4B, SLC9B1, NEK6, PTPRCAP, DPEP3, ELAVL2, PHF7, DCAF4L1, CCNB2, SPATA4, KPNA2, RPL39L, RBMY1HP, SPINK2, ART3, KIF20A, TIPIN, HMMR, C11orf65,
SYCP1, DOT1L, LUZP4, XIST, DLGAP5, DNAH8, ZPBP2, DDX43, CENPF, TDRKH, CTAG2, FBXO22, NEDD4L, TRAF4, QRSL1, SPA17, TDRD6, GNAS, BRCA1, SSX2B, IFT88, TEX14, CENPK, FKBP1A, LEF1,
KIF15, CENPU, GAGE1, XPO4, KIF18A, RACGAP1, NIPA1, DMRTB1, DUSP22, CSRP2, RNF216, CCNE2, RBMXL2, NCAPH, SMARCA4, ZNF473, ZYG11A, CP, OVOL1, AK5, FSD1L, DMRTC2, ADAD1, PIWIL2, TOP2A,
ZNF280C, MAEL, TRIM36, STK31, EZH2, ABCA17P, FOXG1, AURKC, TCF3, MYBL1, ASXL3, LDHC, CPEB1, TSPYL6, DYNLRB2, DDX4, TKTL1, DDX11L10, GJC1, CFAP53, MAGEA12, HINT3, PIWIL4, ANLN, MAGEB2,
POLRMT, FBXO15, BUB1, CDCA2, CCDC34, ZCWPW1, SMC3, RPL10L, PRSS21, NUP155, KNTC1, FGFR3, TLE1, TAF5, CCDC150, DGAT2, IL7R, C5orf47, GRB10, SH3BGRL3, PALS2, CRNDE, LCA5L, PITPNA, MCM7,
ASRGL1, BEND4, SETX, PFDN4, GLDC, MCM4, TCFL5, COX8C
